Organism: Danio rerio
Source: Alliance of Genome Resources disease annotations
Evidence codes: IEA electronic annotation

Associated genes (1):
- stt3b (STT3 oligosaccharyltransferase complex catalytic subunit B): implicated via orthology, IEA based on STT3B (Hsa)

Disease: congenital disorder of glycosylation Ix
A congenital disorder of glycosylation I that is characterized by intrauterine growth retardation, microcephaly, failure to thrive, developmental delay, intellectual disability, hypotonia, seizures, optic nerve atrophy and respiratory difficulties and has material basis in homozygous mutation in the STT3B gene on chromosome 3p23.
Identifier: DOID:0080573
Synonyms: CDG1X; CDG Ix; CDGIx; congenital disorder of glycosylation 1x; congenital disorder of glycosylation type 1X; congenital disorder of glycosylation, type Ix
Parent terms: is a congenital disorder of glycosylation type I; is a autosomal recessive disease; is a thrombocytopenia
